Organism: Drosophila melanogaster
Source: Alliance of Genome Resources disease annotations
Evidence codes: IEA electronic annotation

Associated genes (43):
- Octbeta3R (Octopamine beta3 receptor): implicated via orthology, IEA based on ADRB2 (Hsa)
- sphe (spheroide): implicated via orthology, IEA based on Elane (Rno)
- mt:ND1 (mitochondrial NADH-ubiquinone oxidoreductase chain 1): implicated via orthology, IEA based on MT-ND1 (Hsa)
- Spn28Dc (Serpin 28Dc): implicated via orthology, IEA based on SERPINE1 (Hsa)
- Spn28B (Serpin 28B): implicated via orthology, IEA based on SERPINC1 (Hsa)
- Spn85F (Serpin 85F): marker via orthology, IEA based on SERPINF1 (Hsa)
- Spn28F (Serpin 28F): implicated via orthology, IEA based on SERPINC1 (Hsa)
- Spn43Aa (Serpin 43Aa): implicated via orthology, IEA based on SERPINC1 (Hsa)
- Mcr (Macroglobulin complement-related): implicated via orthology, IEA based on A2m (Rno)
- Spn27A (Serpin 27A): implicated via orthology, IEA based on SERPINC1 (Hsa), SERPING1 (Hsa)
- Spn88Ea (Serpin 88Ea): implicated via orthology, IEA based on SERPINC1 (Hsa)
- Spn47C (Serpin 47C): implicated via orthology, IEA based on SERPINC1 (Hsa)
- Spn53F (Serpin 53F): implicated via orthology, IEA based on SERPINC1 (Hsa)
- Ance-4 (Ance-4): implicated via orthology, IEA based on ACE (Hsa)
- CG31928 (uncharacterized protein): marker via orthology, IEA based on REN (Hsa)
- Ance-5 (Ance-5): implicated via orthology, IEA based on ACE (Hsa)
- Spn38F (Serpin 38F): implicated via orthology, IEA based on SERPINC1 (Hsa)
- CG43366 (uncharacterized protein): marker via orthology, IEA based on SERPINF1 (Hsa)
- CG31926 (uncharacterized protein): marker via orthology, IEA based on REN (Hsa)
- CCKLR-17D3 (Cholecystokinin-like receptor at 17D3): marker via orthology, IEA based on Cckbr (Rno)
- Sap-r (Saposin-related): implicated via orthology, IEA based on SFTPB (Hsa)
- Ance-2 (Ance-2): implicated via orthology, IEA based on ACE (Hsa)
- Spn31A (Serpin 31A): implicated via orthology, IEA based on SERPINC1 (Hsa)
- Octbeta2R (Octopamine beta2 receptor): implicated via orthology, IEA based on ADRB2 (Hsa)
- Spn42Dd (Serpin 42Dd): implicated via orthology, IEA based on SERPINC1 (Hsa)
- CCKLR-17D1 (Cholecystokinin-like receptor at 17D1): marker via orthology, IEA based on Cckbr (Rno)
- nec (necrotic): implicated via orthology, IEA based on SERPINC1 (Hsa)
- Acer (Angiotensin-converting enzyme-related): implicated via orthology, IEA based on ACE (Hsa)
- Ance-3 (Ance-3): implicated via orthology, IEA based on ACE (Hsa)
- Spn88Eb (Serpin 88Eb): implicated via orthology, IEA based on SERPINC1 (Hsa)
- Gprk1 (G protein-coupled receptor kinase 1): marker via orthology, IEA based on GRK2 (Hsa)
- CG33159 (uncharacterized protein): implicated via orthology, IEA based on Elane (Rno)
- Ance (Angiotensin converting enzyme): implicated via orthology, IEA based on ACE (Hsa)
- Ho (Heme oxygenase): implicated via orthology, IEA based on Hmox1 (Rno)
- Spn28Db (Serpin 28Db): implicated via orthology, IEA based on SERPINC1 (Hsa)
- Hsc70-1 (Heat shock protein 70 cognate 1): implicated via orthology, IEA based on HSPA1B (Hsa)
- Nos (Nitric oxide synthase): implicated via orthology, IEA based on Nos2 (Rno)
- CG32271 (uncharacterized protein): implicated via orthology, IEA based on Elane (Rno)
- Eno (Enolase): marker via orthology, IEA based on Eno2 (Rno)
- CG31661 (uncharacterized protein): marker via orthology, IEA based on REN (Hsa)
- cact (cactus): marker via orthology, IEA based on Nfkbia (Rno)
- Spn28Da (Serpin 28Da): implicated via orthology, IEA based on SERPINC1 (Hsa)
- CG7497 (uncharacterized protein): implicated via orthology, IEA based on Tbxa2r (Rno)

Disease: toxic shock syndrome
A commensal bacterial infectious disease that results in infection, has material basis in Streptococcus pyogenes or has material basis in Staphylococcus aureus, which produce toxins that are absorbed systemically and produce the systemic manifestations. The infection has symptom fever, has symptom rash, has symptom hypotension, has symptom multiorgan failure, has symptom desquamation, has symptom vomiting, has symptom diarrhea, has symptom headache, and has symptom nonfocal neurologic abnormalities.
Identifier: DOID:14115
Synonyms: toxic shock; toxic shock syndromes; TSS
Parent terms: is a commensal bacterial infectious disease; is a Sepsis
